Coffin-Siris syndrome 11
Xenopus tropicalis, Alliance of Genome Resources disease annotations

A Coffin-Siris syndrome characterized by global developmental delay and impaired intellectual development associated with hypotonia, feeding difficulties, and variable dysmorphic features that has material basis in heterozygous mutation in the SMARCD1 gene on chromosome 12q13.12.

Identifier: DOID:0112372
Synonyms: CSS11
Parent terms: is a Coffin-Siris syndrome
Evidence codes: IEA electronic annotation

Associated genes (1):
- smarcd1 (SWI/SNF related BAF chromatin remodeling complex subunit D1): implicated via orthology, IEA based on SMARCD1 (Hsa)
